MEL285
Homo sapiens, Harmonizome dataset DepMap CRISPR Gene Dependency

Uveal Melanoma cell line (Cancer Dependency Map)

Link: https://depmap.org/portal/cell_line/ACH-002015
Set type: cell line
Association: gene-cell line associations by sensitivity of cell line to gene knockdown
Measurement: relative cell proliferation

Genes (277):
CHSY1, C5orf34, POC5, ZBTB38, POC1B, VN1R4, PKD2L1, ALG3, EDARADD, ATAD3B, RTP5, ZNF596, CDPF1, IPO4, MAGEA11, WFDC10A, NHEJ1, MRGPRX1, PTPN9, CXorf58, GLG1, PPP1R35, DENND10, PAX6, NAP1L1,
IFNLR1, FUT5, PNMA6A, BAHD1, FOXC2, ZNF512, CMPK2, C1QTNF3, PRSS50, IFNA21, GPRC5C, SHISA5, BPNT1, SRD5A3, OR2L13, RIC8A, HMGXB3, OR2L5, HS2ST1, NGLY1, VPS35L, SUSD4, PARD6G, GAA, ZNF324B,
HRG, ZNF138, TM4SF5, CEP63, TM9SF3, OPRL1, NAV2, PLS1, AKIP1, EDRF1, PLAA, SGO2, ZNF891, FATE1, PIH1D1, OR2M3, APEX2, CEP44, NONO, SURF4, SLC22A25, HDDC3, ZNF169, ALG6, PRKCE,
PRAP1, B3GAT3, ZNF577, OR2T8, HOXC12, HELZ2, ZNF283, OTUB1, SLC6A8, KDM4E, WDR53, DDI2, MTM1, MOGS, ALG12, CEP19, KHSRP, FGFR1, PPBP, SELENOP, OR1M1, OR2T27, NFE2L1, ZNF281, CENPF,
CAPS, TXNDC9, CAMKK2, METTL27, TRIO, RIMBP3, DPM1, OR1A2, MDM4, HOXA2, CCDC93, TEX29, SPATA31A3, ZFAND6, FZR1, MAGEA6, FAM193B, ALG8, PRLH, EIF4E1B, GPR149, MUSTN1, PSAT1, OR7G1, ZNF285,
FOXM1, OR2B11, CRK, ATP1B1, MS4A8, RBIS, RNF224, PPP1R14D, DNAJC3, RP9, KLHDC4, PUS3, TEKT1, RFPL3, HYKK, SPANXN3, ABCC5, CAPN9, XYLT1, ZWILCH, PPEF1, B3GALT6, GOSR1, KRTAP13-1, KRT33B,
SEPHS1, CCNJ, FOXD4L5, POC1A, ZNF20, VCPIP1, HYLS1, RNF25, DAXX, RPL22L1, CASP7, HOXA6, SNED1, MTMR4, OR13D1, ABTB3, TEAD1, OR5L2, HPCAL1, ENO3, TIAL1, GPIHBP1, KIF24, ARMC6, DPM2,
E2F7, IFT80, MZT2B, ELN, TCF25, VENTX, SRRM4, PRMT2, ZCCHC13, FOSL2, PAN2, RAB40B, ERCC4, NUDT11, SUMO1, C19orf25, ZFAND5, OR4D9, CDH12, FGF21, PCM1, IL9R, ANKRD11, GLCE, SRI,
OR4D5, EPHB6, DPM3, CXCR5, OR4D6, HES2, DEF8, OTOA, OR2T5, KHDRBS1, BEST2, ZNF121, ZRANB3, RIF1, DOLPP1, MRGPRX3, KRTAP5-1, NKX2-2, EVPLL, OR10G9, CEP295, PSPN, MAGEA4, PRKAR1A, DSCC1,
RTL8B, DDX31, ZW10, SLC22A9, LRRC15, WDR62, MSL3, CYSRT1, KCNT1, KRT10, PDCL2, TMEM270, RPL41, AGXT, FAAH, USF1, CBX3, ESCO2, SPCS1, NCDN, TEDC1, IER3IP1, FAM20B, PHKG1, TUBA1A,
SREK1, CENPQ, IRF2BP2, SRPK1, STX6, GRK7, ZNF587, LIN37, OR13F1, SLCO4C1, MYO3B, CDK10, PTPN20, TKTL2, LEMD2, TXNDC15, DNAJC19, POU5F1, CSDE1, DOCK7, ZNF98, TMSB15A, CRYBA4, DNASE2, ZNF12,
C8orf33, KRT33A
